PD218751
Homo sapiens, Probes & Drugs

Targets (8):
- ALDH1A1 (aldehyde dehydrogenase 1 family member A1): biochemical pActivity 5.0
- CRHR2 (corticotropin releasing hormone receptor 2): biochemical pActivity 5.16
- NPSR1 (neuropeptide S receptor 1): biochemical pActivity 5.0
- HTT (huntingtin): biochemical pActivity 5.0
- RORC (RAR related orphan receptor C): biochemical pActivity 4.45
- AMPC: biochemical pActivity 5.35
- LMNA (lamin A/C): biochemical pActivity 4.6
- CRHBP (corticotropin releasing hormone binding protein): biochemical pActivity 5.16
